Organism: Caenorhabditis elegans
Source: WormBase phenotype annotations

Genes whose perturbation gives this phenotype (6):
- T23G11.10 (uncharacterized protein): (allele) WBPaper00067231
- gna-2 (glucosamine-phosphate N-acetyltransferase): (allele) WBPaper00067231
- goa-1 (Guanine nucleotide-binding protein G(o) subunit alpha): (allele) WBPaper00067231
- glp-4 (Valine--tRNA ligase): (allele) WBPaper00067231
- spe-44 (Transcription regulator spe-44): (allele) WBPaper00067231
- fem-3 (Sex-determination protein fem-3): (allele) WBPaper00067231

Further genes annotated to more specific terms (5):
pod-1, lgg-1, emb-8, atg-7, rme-2

Phenotype: exopher production decreased
Cells exhibit a decrease in production of exophers compared to controls.
Identifier: WBPhenotype:0002653
Parent terms: is a exopher production phenotype
Child terms with annotated genes: exopher production in muscle decreased (6)
